GO term: adenylate cyclase binding
Species: Drosophila melanogaster
Database: Gene Ontology annotations
Description: Binding to an adenylate cyclase.
Identifier: GO:0008179
Synonyms: adenylyl cyclase binding
Parent terms: is a enzyme binding
Aspect: molecular function
Evidence codes: IBA biological aspect of ancestor

Genes annotated directly (1):
- capt (capulet): enables, IBA
